# Cortisol

Organism: Homo sapiens
Source: Harmonizome dataset MW Enzyme Metabolite Associations
Set type: metabolite
Association: protein-metabolite associations from low-throughput or high-throughput metabolomics studies
Measurement: association by data aggregation

A C21-steroid that is pregn-4-ene substituted by oxo groups at positions 3 and 20 and hydroxy groups at positions 11, 17 and 21. Cortisol is a corticosteroid hormone or glucocorticoid produced by zona fasciculata of the adrenal cortex, which is a part of the adrenal gland. It is usually referred to as the stress hormone as it is involved in response to stress and anxiety, controlled by corticotropin-releasing hormone (CRH). It increases blood pressure and blood sugar, and reduces immune responses (Chemical Entities of Biological Interest Ontology, CHEBI_17650)

Genes (8):
- AKR1D1 (aldo-keto reductase family 1 member D1)
- CYP11B1 (cytochrome P450 family 11 subfamily B member 1)
- CYP11B2 (cytochrome P450 family 11 subfamily B member 2)
- CYP21A2 (cytochrome P450 family 21 subfamily A member 2)
- HSD11B1 (hydroxysteroid 11-beta dehydrogenase 1)
- HSD11B2 (hydroxysteroid 11-beta dehydrogenase 2)
- HSD3B1 (hydroxy-delta-5-steroid dehydrogenase, 3 beta- and steroid delta-isomerase 1)
- HSD3B2 (hydroxy-delta-5-steroid dehydrogenase, 3 beta- and steroid delta-isomerase 2)

Link: https://www.kegg.jp/entry/C00735
